Organism: Xenopus laevis
Source: Alliance of Genome Resources disease annotations
Evidence codes: IEA electronic annotation

Associated genes (2):
- kmt2b.L (lysine methyltransferase 2B L homeolog): implicated via orthology, IEA based on KMT2B (Hsa)
- kmt2b.S (lysine methyltransferase 2B S homeolog): implicated via orthology, IEA based on KMT2B (Hsa)

Disease: autosomal dominant intellectual developmental disorder 68
An autosomal dominant intellectual developmental disorder characterized by developmental delay/intellectual disability, primary autosomal recessive microcephaly, poor growth, feeding difficulties, and dysmorphic features that has material basis in heterozygous mutation in the KMT2B gene on chromosome 19q13.
Identifier: DOID:0061041
Synonyms: autosomal dominant mental retardation 68; MRD68
Parent terms: is a autosomal dominant intellectual developmental disorder
